Organism: Mus musculus
Source: Enrichr library MGI Mammalian Phenotype Level 4 2024
Set type: genes associated with a phenotype
Resource: http://www.informatics.jax.org/

Genes (103):
- Ackr1 (atypical chemokine receptor 1)
- Ackr2 (atypical chemokine receptor 2)
- Acvr1 (activin A receptor, type 1)
- Adm2 (adrenomedullin 2)
- Ahr (aryl-hydrocarbon receptor)
- Aire (autoimmune regulator)
- Anxa1 (annexin A1)
- Arih2 (ariadne RBR E3 ubiquitin protein ligase 2)
- Bag4 (BCL2-associated athanogene 4)
- Bcl2l11 (BCL2 like 11)
- Bcl6 (B cell leukemia/lymphoma 6)
- Cpb2 (carboxypeptidase B2)
- Ccr7 (C-C motif chemokine receptor 7)
- Cd276 (CD276 antigen)
- Cd96 (CD96 antigen)
- Cebpe (CCAAT/enhancer binding protein epsilon)
- Clca1 (chloride channel accessory 1)
- Clec12a (C-type lectin domain family 12, member a)
- Cripto (cripto, EGF-CFC family member)
- Ctnnb1 (catenin beta 1)
- Ctsl (cathepsin L)
- Cyba (cytochrome b-245, alpha polypeptide)
- Cybb (cytochrome b-245, beta polypeptide)
- Dusp22 (dual specificity phosphatase 22)
- E2f2 (E2F transcription factor 2)
- Efs (embryonal Fyn-associated substrate)
- F2rl1 (F2R like trypsin receptor 1)
- Fcgr2b (Fc receptor, IgG, low affinity IIb)
- Fgr (FGR proto-oncogene, Src family tyrosine kinase)
- Fkbp11 (FK506 binding protein 11)
- Foxo3 (forkhead box O3)
- Foxp3 (forkhead box P3)
- Gadd45a (growth arrest and DNA-damage-inducible 45 alpha)
- Gnai2 (G protein subunit alpha i2)
- Gpr132 (G protein-coupled receptor 132)
- Gpx1 (glutathione peroxidase 1)
- Grem2 (gremlin 2, DAN family BMP antagonist)
- Hmox1 (heme oxygenase 1)
- Hpgds (hematopoietic prostaglandin D synthase)
- Hspb1 (heat shock protein family B (small) member 1)
- Ifih1 (interferon induced with helicase C domain 1)
- Il1r2 (interleukin 1 receptor, type II)
- Il2 (interleukin 2)
- Il6st (interleukin 6 signal transducer)
- Itgb2 (integrin beta 2)
- Kcne3 (potassium voltage-gated channel, Isk-related subfamily, gene 3)
- Lat (linker for activation of T cells)
- Lilrb4a (leukocyte immunoglobulin-like receptor, subfamily B, member 4A)
- Lpo (lactoperoxidase)
- Lrig2 (leucine-rich repeats and immunoglobulin-like domains 2)
- Lyz1 (lysozyme 1)
- Map3k14 (mitogen-activated protein kinase kinase kinase 14)
- Marco (macrophage receptor with collagenous structure)
- Mc3r (melanocortin 3 receptor)
- Mefv (Mediterranean fever)
- Mst1r (macrophage stimulating 1 receptor (c-met-related tyrosine kinase))
- Mtss1 (MTSS I-BAR domain containing 1)
- Ndfip1 (Nedd4 family interacting protein 1)
- Nlrp3 (NLR family, pyrin domain containing 3)
- Nos2 (nitric oxide synthase 2, inducible)
- Nos3 (nitric oxide synthase 3, endothelial cell)
- Nr1h3 (nuclear receptor subfamily 1, group H, member 3)
- Osmr (oncostatin M receptor)
- Pdcd1 (programmed cell death 1)
- Pip4k2c (phosphatidylinositol-5-phosphate 4-kinase, type II, gamma)
- Plau (plasminogen activator, urokinase)
- Plaur (plasminogen activator, urokinase receptor)
- Ppargc1a (peroxisome proliferative activated receptor, gamma, coactivator 1 alpha)
- Ppia (peptidylprolyl isomerase A)
- Prap1 (proline-rich acidic protein 1)
- Prox1 (prospero homeobox 1)
- Psmb10 (proteasome (prosome, macropain) subunit, beta type 10)
- Ptpn2 (protein tyrosine phosphatase, non-receptor type 2)
- Ptpn22 (protein tyrosine phosphatase, non-receptor type 22 (lymphoid))
- Ptpn6 (protein tyrosine phosphatase, non-receptor type 6)
- Raph1 (Ras association (RalGDS/AF-6) and pleckstrin homology domains 1)
- Rela (Rela proto-oncogene, NFKB subunit)
- Relb (Relb proto-oncogene, NFKB subunit)
- Sdc1 (syndecan 1)
- Sell (selectin, lymphocyte)
- Sh3bp2 (SH3-domain binding protein 2)
- Sigirr (single immunoglobulin and toll-interleukin 1 receptor (TIR) domain)
- Sik2 (salt inducible kinase 2)
- Slc33a1 (solute carrier family 33 (acetyl-CoA transporter), member 1)
- Smad3 (SMAD family member 3)
- Socs1 (suppressor of cytokine signaling 1)
- Spata2 (spermatogenesis associated 2)
- Src (src proto-oncogene, non-receptor tyrosine kinase)
- Syt7 (synaptotagmin VII)
- Tbc1d23 (TBC1 domain family, member 23)
- Tgfb1 (transforming growth factor, beta 1)
- THUMPD3-AS1
- Tlr7 (toll-like receptor 7)
- Tnfaip3 (tumor necrosis factor, alpha-induced protein 3)
- Tnfrsf1b (tumor necrosis factor receptor superfamily, member 1b)
- Top3b (topoisomerase (DNA) III beta)
- Trex1 (three prime repair exonuclease 1)
- Trim21 (tripartite motif-containing 21)
- Trp53 (transformation related protein 53)
- Vsir (V-set immunoregulatory receptor)
- Wdr1 (WD repeat domain 1)
- Xcl1 (chemokine (C motif) ligand 1)
- Zfp14 (zinc finger protein 14)

Set: Increased Inflammatory Response MP:0001846
